# Downstream Signaling Of Activated FGFR1 R-HSA-5654687

Organism: Homo sapiens
Source: Enrichr library Reactome 2022
Set type: genes taking part in a curated pathway
Resource: https://reactome.org/download-data

Genes (30):
SOS1, FGF10, FGFR1, PIGU, FGF17, FGF13, FLRT1, HRAS, FGF9, SHC1, FRS3, FGF1, FGF20, NRAS, KL, FGF4, FLRT3, FGF6, FGF8, FRS2, FGF3, PIK3CA, GRB2, PIK3R1, FGF5,
FGF22, FGF23, PLCG1, FLRT2, PTPN11
